Organism: Drosophila melanogaster
Source: Gene Ontology annotations
Aspect: cellular component
Evidence codes: IBA biological aspect of ancestor; IDA direct assay; IEA electronic annotation

Genes annotated directly (5):
- CCDC151 (Coiled-coil domain containing protein 151): located in, IDA PMID:24067530
- dj (don juan): located in, IDA PMID:9788872
- Gas8 (Growth arrest specific protein 8): is active in, IBA | located in, IEA
- lobo (lost boys): is active in, IBA | located in, IDA PMID:21289096; IEA
- tilB (touch insensitive larva B): located in, IDA PMID:20215474; IEA

Genes annotated directly: located in, IEA (18):
- alpha-Spec (alpha Spectrin)
- Bug22 (Basal body up regulated gene 22)
- CG10064 (uncharacterized protein)
- CG11449 (uncharacterized protein)
- CG13924 (uncharacterized protein)
- CG3222 (uncharacterized protein)
- CG3306 (uncharacterized protein)
- CG3339 (uncharacterized protein)
- CG5062 (uncharacterized protein)
- Dhc16F (Dynein heavy chain at 16F)
- Dhc36C (Dynein heavy chain at 36C)
- Dhc62B (Dynein heavy chain at 62B)
- Dnah3 (dynein, axonemal, heavy chain 3)
- kl-2 (male fertility factor kl2)
- kl-3 (male fertility factor kl3)
- kl-5 (male fertility factor kl5)
- Moe (Moesin)
- scra (scraps)

Genes annotated directly: is active in, IBA (10):
- CG13855 (uncharacterized protein)
- CG13972 (uncharacterized protein)
- CG14339 (uncharacterized protein)
- CG15498 (uncharacterized protein)
- CG34457 (uncharacterized protein)
- CG5614 (uncharacterized protein)
- CG6614 (uncharacterized protein)
- CG7352 (uncharacterized protein)
- IFT46 (Intraflagellar transport 46)
- Rsbp15 (Radial spoke binding protein 15)

Shown not to apply (1):
- Dnaaf5 (Dynein axonemal assembly factor 5): located in, IDA PMID:25232951

Further genes annotated to more specific terms (29):
CG30268, Sdic2, Rsph3, CG7131, gdrd, btv, sac, Rae1, Kpc2, TTLL3A, CG14325, Dhc98D, Sdic1, CG17118, Sdic4, Mst77F, Mst87F, djl, Pkd2, Hydr2, Kpc1, Dhc93AB, CG30275, Mst98Cb, mmm,
Sdb, Dhc1, TTLL3B, Mst98Ca

GO term: motile cilium
A cilium which may have a variable arrangement of axonemal microtubules and also contains molecular motors. It may beat with a whip-like pattern that promotes cell motility or transport of fluids and other cells across a cell surface, such as on epithelial cells that line the lumenal ducts of various tissues; or they may display a distinct twirling motion that directs fluid flow asymmetrically across the cellular surface to affect asymmetric body plan organization. Motile cilia can be found in single as well as multiple copies per cell.
Identifier: GO:0031514
Synonyms: motile cilia
Parent terms: is a cilium
Child terms with annotated genes: 9+2 motile cilium (38)
